Organism: Homo sapiens
Source: GTRD 20.06 (part 1 of 5)
Method: at least one ChIP-seq meta-cluster of the factor in the promoter, -1000 to +100 bp from the transcription start site

Bound genes (12736):
A2M-AS1, AAAS, AACS, AACSP1, AADAT, AAGAB, AAMDC, AAMP, AANAT, AAR2, AARS1, AARS2, AARSD1, AASDH, AASDHPPT, AASS, AATF, ABCA11P, ABCA13, ABCA15P, ABCA17P, ABCA3, ABCA4, ABCA5, ABCA7,
ABCA9, ABCB10, ABCB6, ABCB7, ABCB8, ABCB9, ABCC1, ABCC10, ABCC11, ABCC13, ABCC4, ABCC5-AS1, ABCD3, ABCD4, ABCE1, ABCF1, ABCF2, ABCF3, ABCG1, ABHD10, ABHD11, ABHD12, ABHD13, ABHD14A, ABHD14A-ACY1,
ABHD14B, ABHD16A, ABHD17B, ABHD18, ABHD2, ABHD5, ABHD6, ABI1, ABI2, ABI3BP, ABITRAM, ABLIM1, ABLIM2, ABLIM3, ABR, ABRAXAS2, ABT1, AC002310.2, AC002310.4, AC002347.2, AC002470.1, AC002511.1, AC003986.1, AC003991.1, AC004014.1,
AC004053.1, AC004156.1, AC004160.1, AC004477.2, AC004584.1, AC004771.3, AC004771.4, AC004803.1, AC004839.2, AC004875.1, AC004877.1, AC004895.1, AC004908.2, AC004917.1, AC004948.1, AC005229.4, AC005280.1, AC005332.1, AC005342.1, AC005381.1, AC005482.1, AC005520.5, AC005523.1, AC005618.1, AC005618.2,
AC005618.3, AC005696.1, AC005759.1, AC005779.2, AC005828.4, AC005920.1, AC005921.2, AC006058.3, AC006116.9, AC006157.1, AC006213.2, AC006449.6, AC006504.7, AC007029.1, AC007036.2, AC007228.1, AC007283.1, AC007405.3, AC007496.2, AC007656.2, AC007663.3, AC007834.1, AC007881.3, AC007922.1, AC007950.2,
AC007953.1, AC008063.2, AC008083.3, AC008154.2, AC008268.1, AC008406.3, AC008443.4, AC008567.2, AC008572.1, AC008601.1, AC008608.2, AC008686.1, AC008734.2, AC008735.1, AC008735.2, AC008763.1, AC008764.5, AC008764.6, AC008897.2, AC009088.3, AC009126.1, AC009133.2, AC009133.4, AC009163.7, AC009229.2,
AC009309.1, AC009403.2, AC009468.2, AC009495.3, AC009498.1, AC009505.1, AC009509.2, AC009522.1, AC009686.1, AC009812.1, AC009961.1, AC010132.4, AC010157.1, AC010198.1, AC010261.1, AC010319.3, AC010320.4, AC010327.5, AC010333.3, AC010336.1, AC010336.3, AC010487.3, AC010504.1, AC010654.1, AC010997.3,
AC011466.1, AC011468.5, AC011481.1, AC011498.1, AC011601.1, AC011731.1, AC011815.1, AC011824.1, AC012306.2, AC012307.1, AC012313.7, AC012313.9, AC012358.3, AC012442.2, AC012451.1, AC012464.2, AC012555.2, AC012557.1, AC012615.1, AC012615.5, AC013394.1, AC013565.3, AC015726.1, AC015726.2, AC015795.1,
AC015802.4, AC015819.2, AC015845.2, AC015849.2, AC015849.4, AC015912.3, AC015923.1, AC016027.1, AC016257.1, AC016382.1, AC016687.2, AC016738.1, AC016773.1, AC016822.1, AC016876.3, AC016993.1, AC016994.1, AC017083.1, AC018445.1, AC018521.2, AC018558.2, AC018653.1, AC018653.3, AC018690.1, AC018953.1,
AC019131.1, AC019131.2, AC020658.4, AC020659.2, AC020765.2, AC020910.5, AC020978.4, AC021016.3, AC021134.1, AC021192.1, AC021242.3, AC021713.1, AC022196.1, AC022364.1, AC022509.3, AC022509.4, AC022613.2, AC023078.1, AC023128.1, AC023310.4, AC023509.3, AC023669.1, AC023790.2, AC024084.1, AC024575.1,
AC024610.2, AC025187.1, AC025262.1, AC025283.2, AC025287.2, AC025766.1, AC026191.1, AC026202.2, AC026471.1, AC026691.1, AC026741.1, AC027018.1, AC027031.2, AC027288.1, AC027307.1, AC027335.1, AC027419.2, AC027763.2, AC032019.1, AC034102.3, AC037450.1, AC044849.1, AC048341.2, AC051619.8, AC053503.5,
AC063979.2, AC064801.1, AC064802.1, AC064805.1, AC064834.1, AC067747.1, AC067930.1, AC068135.2, AC068205.2, AC068418.1, AC068473.5, AC068580.1, AC068675.1, AC068724.1, AC068768.1, AC068790.6, AC068790.7, AC068831.6, AC068987.1, AC069079.1, AC069213.1, AC073257.1, AC073263.2, AC073314.1, AC073389.1,
AC073842.1, AC073842.2, AC073957.1, AC074032.1, AC074044.1, AC074212.1, AC074286.1, AC076968.1, AC078846.1, AC078909.1, AC079015.1, AC079174.1, AC079305.1, AC079305.3, AC079352.1, AC079354.2, AC079447.1, AC080013.5, AC083801.2, AC083843.2, AC083880.1, AC084018.1, AC084018.2, AC084082.1, AC084211.1,
AC084871.1, AC087239.1, AC087289.2, AC087289.5, AC087388.1, AC087623.2, AC087752.4, AC090044.1, AC090360.1, AC090409.1, AC090527.3, AC090572.3, AC090607.5, AC090753.1, AC090844.2, AC090912.1, AC091271.1, AC091917.1, AC092070.3, AC092117.1, AC092119.3, AC092295.1, AC092435.1, AC092673.1, AC092675.1,
AC092720.1, AC092725.1, AC092807.1, AC092944.1, AC092953.2, AC092966.1, AC093157.2, AC093249.2, AC093334.1, AC093424.1, AC093496.1, AC093503.1, AC093512.1, AC093620.1, AC093689.1, AC096564.2, AC096588.1, AC096920.1, AC097451.1, AC097532.2, AC097641.2, AC098614.1, AC098850.2, AC098934.4, AC099063.1,
AC099329.2, AC099343.2, AC099509.2, AC099567.1, AC099753.1, AC099786.3, AC100778.3, AC100791.2, AC100835.1, AC100871.2, AC100872.2, AC103591.3, AC103724.3, AC103808.3, AC103952.1, AC103993.1, AC104036.1, AC104123.1, AC104187.1, AC104461.1, AC104506.1, AC104564.4, AC104653.2, AC104662.2, AC104777.1,
AC105020.6, AC105219.2, AC105271.1, AC106028.2, AC106744.2, AC106791.2, AC106795.3, AC106795.5, AC106872.9, AC106894.1, AC110285.6, AC110769.2, AC112187.3, AC112220.2, AC112236.2, AC112907.1, AC112907.3, AC113398.2, AC114488.3, AC114546.2, AC114956.1, AC114956.3, AC115618.1, AC116025.2, AC116337.3,
AC116351.2, AC118553.1, AC118754.2, AC119427.1, AC120024.1, AC120053.1, AC121757.1, AC121764.2, AC122136.1, AC123595.2, AC124276.1, AC124944.1, AC125494.1, AC125603.1, AC127002.2, AC127521.1, AC127522.1, AC128687.2, AC129510.1, AC130343.2, AC130371.1, AC131212.1, AC131235.3, AC131254.2, AC131934.1,
AC132872.1, AC133550.3, AC133552.5, AC134043.2, AC134349.1, AC134772.1, AC135048.2, AC135048.3, AC135050.5, AC135178.4, AC135279.4, AC137590.2, AC137630.3, AC138207.4, AC139149.1, AC139530.1, AC139887.1, AC142472.1, AC145124.1, AC145285.3, AC145285.6, AC211476.2, AC231533.1, AC233266.2, AC233280.1,
AC233992.3, AC241644.1, AC242426.2, AC242426.3, AC243571.2, AC243585.2, AC243960.3, AC243965.2, AC245014.1, AC245052.1, AC245140.2, AC246785.3, ACAA2, ACACA, ACAD10, ACAD11, ACAD8, ACAD9, ACADSB, ACADVL, ACAP1, ACAP2, ACAP3, ACAT1, ACAT2,
ACBD3, ACBD4, ACBD5, ACD, ACER3, ACIN1, ACKR2, ACLY, ACO1, ACO2, ACOT13, ACOT7, ACOT8, ACOT9, ACOX1, ACOX3, ACP1, ACP2, ACP6, ACSF3, ACSL1, ACSS2, ACSS3, ACTA2, ACTG1,
ACTG1P23, ACTG1P25, ACTL6A, ACTMAP, ACTN1, ACTN1-DT, ACTN3, ACTN4, ACTR10, ACTR1A, ACTR1B, ACTR2, ACTR3, ACTR3B, ACTR3BP2, ACTR3C, ACTR6, ACTR8, ACVR1, ACY1, ACYP2, AD000671.3, ADAM10, ADAM15, ADAM17,
ADAM22, ADAM24P, ADAM29, ADAM9, ADAMTS1, ADAMTS12, ADAMTS15, ADAMTS17, ADAMTS6, ADAMTSL5, ADAP1, ADAP2, ADAR, ADARB1, ADAT1, ADAT2, ADCK5, ADD1, ADD3, ADD3-AS1, ADGRA2, ADGRA3, ADGRE3, ADGRF3, ADGRL1-AS1,
ADGRL2, ADGRL3, ADGRV1, ADH1B, ADH1C, ADIPOR1, ADIPOR2, ADISSP, ADK, ADM2, ADNP, ADNP2, ADORA3, ADPGK, ADPRHL1, ADPRS, ADRA1A, ADRM1, ADSL, ADSS2, AEBP2, AEN, AF111167.1, AF129075.2, AF212831.1,
AF213884.3, AF241725.1, AFAP1, AFDN, AFF1, AFF3, AFF4, AFF4-DT, AFG2A, AFG2B, AFG3L2, AFM, AFMID, AFTPH, AGA, AGAP11, AGBL3, AGBL5, AGFG1, AGFG2, AGGF1, AGK, AGK-DT, AGL, AGMO,
AGO3, AGPAT1, AGPAT2, AGPAT3, AGPAT5, AGPS, AGPS-DT, AGR2, AGRN, AGTPBP1, AGXT, AHCTF1, AHCY, AHCYL1, AHCYL2, AHCYP4, AHI1, AHI1-DT, AHNAK, AHSA1, AHSA2P, AIDA, AIF1, AIFM1, AIG1,
AIMP1, AIMP2, AIRIM, AJUBA, AK2, AK3P3, AK4, AK5, AK6, AK7, AK9, AKAP1, AKAP1-DT, AKAP10, AKAP11, AKAP13, AKAP17A, AKAP2, AKAP3, AKAP6, AKAP8, AKAP8L, AKAP9, AKIRIN1, AKIRIN1P1,
AKIRIN2, AKR1A1, AKR1C4, AKR1D1, AKR1E2, AKR7A2, AKT1S1, AKT2, AKT3, AKTIP, AL008635.1, AL020997.2, AL020997.3, AL021026.1, AL021878.2, AL022318.1, AL023803.3, AL023806.1, AL023881.1, AL031274.1, AL031280.1, AL031432.3, AL031665.2, AL031670.1, AL033528.2,
AL034349.1, AL034374.1, AL034428.1, AL035427.1, AL035701.1, AL049597.2, AL049775.3, AL049780.2, AL049794.2, AL049840.4, AL050344.1, AL080276.2, AL096799.1, AL109614.1, AL109811.4, AL118558.3, AL121672.1, AL121759.2, AL121790.2, AL121906.1, AL121944.1, AL121985.1, AL122010.1, AL132712.1, AL132857.1,
AL133243.3, AL133304.1, AL133304.3, AL133453.1, AL133551.1, AL133553.1, AL135878.1, AL135908.1, AL135936.1, AL136115.1, AL136301.1, AL136309.4, AL136982.7, AL137060.3, AL137784.2, AL137798.1, AL137802.2, AL137856.1, AL138478.1, AL138760.1, AL138762.1, AL138831.1, AL138831.2, AL139035.1, AL139099.4,
AL139120.1, AL139142.1, AL139246.4, AL139254.1, AL139286.2, AL139288.1, AL139317.1, AL139412.1, AL157387.1, AL157834.1, AL158071.5, AL158152.2, AL158835.2, AL160291.1, AL160313.1, AL161729.2, AL161756.1, AL161937.1, AL162151.1, AL162171.1, AL162258.2, AL162274.1, AL162386.2, AL162591.2, AL353622.2,
AL353708.1, AL353708.3, AL353771.1, AL355001.2, AL355075.4, AL355076.2, AL355297.2, AL355303.1, AL355306.2, AL355472.2, AL355490.2, AL355526.1, AL356441.1, AL356488.2, AL356740.3, AL357033.3, AL358472.4, AL358790.1, AL358933.1, AL359458.1, AL359636.1, AL359711.2, AL359878.1, AL359921.2, AL360012.1,
AL360182.2, AL360268.1, AL360270.3, AL365203.2, AL365361.1, AL365436.2, AL391069.3, AL391704.1, AL391834.2, AL391869.1, AL392046.1, AL442128.2, AL445309.1, AL445685.1, AL449266.1, AL450344.1, AL450426.1, AL451049.1, AL451085.1, AL512274.1, AL512288.1, AL512310.9, AL512604.3, AL512625.2, AL513314.2,
AL513320.1, AL513327.1, AL583839.1, AL589765.6, AL589935.1, AL589990.1, AL590227.1, AL590705.1, AL590787.1, AL592435.2, AL596094.1, AL627171.1, AL645608.1, AL645941.1, AL691403.2, AL691482.3, AL691515.2, AL731577.2, AL731684.1, AL732314.6, AL772155.1, ALAS1, ALDH18A1, ALDH1A2, ALDH1L1,
ALDH3A2, ALDH3B2, ALDH5A1, ALDH6A1, ALDH9A1, ALDOA, ALDOC, ALG1, ALG10, ALG10B, ALG11, ALG12, ALG13, ALG14, ALG2, ALG3, ALG5, ALG8, ALG9, ALKBH1, ALKBH2, ALKBH3, ALKBH5, ALKBH7, ALMS1,
ALPK1, ALS2, ALYREF, AMBRA1, AMD1, AMDHD1, AMDHD2, AMER1, AMMECR1L, AMN1, AMN1-AS1, AMOTL1, AMPD2, AMPD3, AMTN, AMY2B, AMZ2, AMZ2P1, ANAPC1, ANAPC10, ANAPC11, ANAPC13, ANAPC15, ANAPC16, ANAPC2,
ANAPC4, ANAPC5, ANAPC7, ANG, ANGEL1, ANGPTL5, ANGPTL6, ANK2, ANKAR, ANKEF1, ANKFN1, ANKFY1, ANKH, ANKHD1, ANKHD1-DT, ANKHD1-EIF4EBP3, ANKIB1, ANKMY2, ANKRA2, ANKRD10, ANKRD11, ANKRD12, ANKRD13B, ANKRD13C, ANKRD13C-DT,
ANKRD13D, ANKRD16, ANKRD17, ANKRD17-DT, ANKRD18B, ANKRD20A5P, ANKRD22, ANKRD24, ANKRD26, ANKRD28, ANKRD34A, ANKRD36, ANKRD36B, ANKRD36BP2, ANKRD36C, ANKRD37, ANKRD40, ANKRD40CL, ANKRD42, ANKRD42-DT, ANKRD46, ANKRD49, ANKRD50, ANKRD54, ANKRD55-AS1,
ANKS1B, ANKS3, ANKUB1, ANKZF1, ANLN, ANO10, ANO6, ANO8, ANP32B, ANP32E, ANXA2, ANXA3, ANXA4, ANXA5, ANXA6, AOPEP, AP000347.2, AP000477.1, AP000553.2, AP000640.1, AP000769.2, AP000781.1, AP000894.4, AP001062.2, AP001116.1,
AP001160.2, AP001160.3, AP001178.1, AP001178.3, AP001267.1, AP001267.4, AP001269.4, AP001372.3, AP001412.1, AP001432.1, AP001437.1, AP001604.1, AP001775.2, AP001893.1, AP002433.1, AP002893.1, AP003068.1, AP003419.2, AP003900.1, AP004609.1, AP004609.3, AP005242.3, AP005329.3, AP006621.1, AP1AR,
AP1G1, AP1M1, AP1S2, AP2A1, AP2A2, AP2B1, AP2M1, AP2S1, AP3B1, AP3B2, AP3D1, AP3M1, AP3M2, AP3S1, AP3S2, AP4B1, AP4E1, AP4M1, AP4S1, AP5M1, AP5Z1, APAF1, APBA3, APBB2, APBB3,
APC, APEH, APEX1, APEX2, APH1A, API5, APIP, APLF, APLP1, APLP2, APMAP, APOL2, APOLD1, APOM, APP, APPBP2, APPL1, APPL2, APRG1, APTR, APTX, AQP11, AQP4, AQP5, AQP5-AS1,
AQR, ARAP1, ARAP2, ARB2A, ARCN1, AREL1, ARF1, ARF3, ARF4, ARF6, ARFGAP1, ARFGAP2, ARFGEF1, ARFGEF1-DT, ARFGEF2, ARFGEF3, ARFIP1, ARFIP2, ARFRP1, ARG2, ARHGAP1, ARHGAP11A, ARHGAP11B-DT, ARHGAP12, ARHGAP19,
ARHGAP19-SLIT1, ARHGAP21, ARHGAP24, ARHGAP26, ARHGAP27, ARHGAP29, ARHGAP29-AS1, ARHGAP31-AS1, ARHGAP32, ARHGAP33, ARHGAP4, ARHGAP44, ARHGAP44-AS1, ARHGAP5, ARHGDIA, ARHGEF1, ARHGEF10, ARHGEF11, ARHGEF12, ARHGEF16, ARHGEF19, ARHGEF2, ARHGEF26, ARHGEF28, ARHGEF37,
ARHGEF38, ARHGEF7, ARHGEF9, ARID1A, ARID1B, ARID2, ARID3A, ARID3B, ARID4A, ARIH1, ARIH2, ARIH2OS, ARK2N, ARL1, ARL13B, ARL14EP, ARL14EPP1, ARL16, ARL17A, ARL17B, ARL2BP, ARL3, ARL4A, ARL4D, ARL5A,
ARL5AP3, ARL5B, ARL6, ARL6IP1, ARL6IP4, ARL6IP5, ARL6IP6, ARL8A, ARL8B, ARLN, ARMC1, ARMC10, ARMC2, ARMC5, ARMC6, ARMC7, ARMC8, ARMC9, ARMCX3, ARMCX4, ARMCX5, ARMCX5-GPRASP2, ARMCX6, ARMH1, ARMH3,
ARMH4, ARNT, ARPC1A, ARPC2, ARPC3, ARPC4, ARPC4-TTLL3, ARPC5, ARPC5L, ARPP19, ARPP21, ARRB2, ARRDC1, ARRDC3, ARRDC3-AS1, ARSA, ARSD, ARSG, ARSK, ARV1, ASAH1, ASAH2B, ASAP1, ASB13, ASB16-AS1,
ASB5, ASB6, ASB7, ASB8, ASCC1, ASCC2, ASCC3, ASF1A, ASF1B, ASH1L, ASH2L, ASL, ASNS, ASPH, ASPHD1, ASPM, ASPNAT, ASPSCR1, ASS1, ASTE1, ASTN2, ASXL1, ASXL2, ASXL3, ATAD1,
ATAD2, ATAD2B, ATAD3A, ATAD3B, ATAD5, ATE1, ATF1, ATF2, ATF3, ATF4, ATF5, ATF6, ATF6-DT, ATF6B, ATF7, ATF7-NPFF, ATF7IP, ATG10, ATG101, ATG12, ATG13, ATG14, ATG16L1, ATG16L2, ATG2B,
ATG3, ATG4A, ATG4B, ATG4C, ATG5, ATG7, ATG9A, ATG9B, ATIC, ATL1, ATL2, ATL3, ATM, ATN1, ATOSA, ATOSB, ATP10A, ATP10D, ATP11A, ATP13A1, ATP13A3, ATP13A4, ATP1A1, ATP1A1-AS1, ATP23,
ATP2A1, ATP2A1-AS1, ATP2A2, ATP2B1, ATP2B4, ATP2C2, ATP5F1A, ATP5F1B, ATP5F1C, ATP5F1D, ATP5F1E, ATP5IF1, ATP5MC1, ATP5MC2, ATP5MC3, ATP5ME, ATP5MF, ATP5MF-PTCD1, ATP5MG, ATP5MJ, ATP5MK, ATP5PB, ATP5PF, ATP5PO, ATP6AP1,
ATP6AP1-DT, ATP6AP2, ATP6V0A1, ATP6V0A2, ATP6V0B, ATP6V0C, ATP6V0D1, ATP6V0D1-DT, ATP6V0D2, ATP6V1A, ATP6V1C1, ATP6V1D, ATP6V1E1, ATP6V1E2, ATP6V1F, ATP6V1G1, ATP6V1G1P2, ATP6V1G1P5, ATP6V1G2, ATP6V1G2-DDX39B, ATP6V1H, ATP7A, ATP7B, ATP8B1, ATP8B1-AS1,
ATP8B2, ATP9B, ATPAF1, ATPAF2, ATPSCKMT, ATR, ATRN, ATRX, ATXN10, ATXN1L, ATXN2, ATXN2-AS, ATXN2L, ATXN3, ATXN7, ATXN7L1, ATXN7L3, AUH, AUP1, AURKA, AURKAIP1, AURKB, AVPI1, AZI2, AZIN1,
B2M, B3GALNT2, B3GALT4, B3GALT6, B3GALT9, B3GAT3, B3GNT5, B3GNTL1P1, B4GALT2, B4GALT3, B4GALT4, B4GALT7, B4GAT1, B4GAT1-DT, B9D1, B9D2, BABAM1, BABAM2, BACC1, BACH2, BAD, BAG1, BAG4, BAG5, BAG6,
BAHCC1, BAHD1, BAIAP2, BAIAP3, BANF1, BANK1, BANP, BAP1, BARD1, BARHL1, BARX2, BATF, BAX, BAZ1A, BAZ1B, BAZ2A, BAZ2B, BBIP1, BBOF1, BBOX1, BBS1, BBS10, BBS7, BBS7-DT, BBS9,
BBX, BCAP29, BCAR1, BCAR3, BCAS2, BCAS3, BCAT1, BCAT2, BCCIP, BCDIN3D, BCDIN3D-AS1, BCKDHA, BCKDHB, BCKDK, BCL10, BCL11A, BCL2L1, BCL2L11, BCL2L13, BCL2L2, BCL2L2-PABPN1, BCL6, BCL7C, BCL9, BCL9L,
BCLAF1, BCO2, BCORL1, BCR, BCRP2, BCRP8, BCS1L, BDH1, BDH2, BDKRB1, BDKRB2, BDNF-AS, BDP1, BECN1, BEND6, BEST1, BET1, BET1L, BEX3, BFAR, BFSP1, BHLHA15, BHLHE40, BHLHE40-AS1, BHLHE41,
BHMT2, BICD1, BICDL1, BICRAL, BIN3, BIRC2, BIRC3, BIRC5, BIRC6, BIVM, BKGD, BLCAP, BLMH, BLNK, BLOC1S1, BLOC1S3, BLOC1S4, BLOC1S5, BLOC1S5-TXNDC5, BLOC1S6, BLTP2, BLTP3A, BLTP3B-DT, BLZF1, BMAL2,
BMERB1, BMF, BMI1, BMP1, BMP2K, BMP2K-DT, BMP4, BMP5, BMPR1B, BMS1, BMS1P3, BMS1P4, BMS1P4-AGAP5, BNIP1, BNIP2, BNIP3L, BNIP3P19, BNIP3P26, BNIP3P31, BNIP3P33, BNIP3P44, BOD1, BOD1L1, BOLA1, BOLA3,
BOLA3-DT, BORA, BORCS5, BORCS7, BORCS8, BPGM, BPNT1, BPNT2, BPTF, BRAF, BRAP, BRCA1, BRCA2, BRCC3P1, BRD2, BRD3OS, BRD4, BRD7P1, BRD8, BRD9, BRF1, BRF2, BRI3, BRICD5, BRINP3,
BRINP3-DT, BRIP1, BRIX1, BRK1, BRME1, BRMS1, BRMS1L, BROX, BRPF1, BRPF3, BRSK2, BRWD1, BRWD3, BSCL2, BSDC1, BSG, BTAF1, BTBD10, BTBD19, BTBD7, BTBD7P2, BTBD8, BTD, BTF3, BTF3L4,
BTF3P14, BTG1, BTG2, BTG2-DT, BTG3-AS1, BTK, BTN3A1, BTN3A2, BTN3A3, BTNL12P, BTNL8, BTRC, BUB1, BUB1B, BUB3, BUD13, BUD13-DT, BUD23, BUD31, BX284668.6, BX323046.1, BYSL, BZW1, BZW1-AS1, BZW2,
C10orf88, C10orf88B, C10orf95-AS1, C11orf24, C11orf52, C11orf58, C11orf65, C11orf68, C11orf71, C12orf42, C12orf43, C12orf57, C12orf75, C12orf76, C13orf46, C14orf119, C14orf93, C15orf40, C15orf61, C16orf46, C16orf95, C16orf95-DT, C17orf100, C17orf67, C17orf75,
C18orf32, C18orf54, C19orf25, C19orf38, C19orf44, C19orf47, C19orf48P, C19orf53, C19orf73, C19orf81, C1D, C1GALT1, C1GALT1C1, C1orf116, C1orf122, C1orf159, C1orf174, C1orf198, C1orf21, C1orf210, C1orf216, C1orf35, C1orf50, C1orf52, C1orf53,
C1orf74, C1orf87, C1QBP, C1QTNF6, C1QTNF9, C1S, C2, C20orf96, C21orf58, C22orf39, C22orf46P, C2CD2, C2CD2L, C2CD3, C2CD5, C2orf15, C2orf42, C2orf68, C2orf69, C2orf76, C2orf92, C3, C3orf38, C3orf62, C3orf80,
C4orf33, C4orf36, C4orf46, C5orf15, C5orf22, C5orf24, C5orf34, C6, C6orf120, C6orf132, C6orf47, C6orf52, C6orf62, C6orf89, C7orf25, C8orf44, C8orf76, C8orf82, C9orf163, C9orf43, C9orf72, C9orf78, C9orf85, CA1, CA11,
CA12, CA13, CA5B, CA5BP1, CAAP1, CAB39, CAB39L, CAB39P1, CABIN1, CABLES1, CABLES2, CACFD1, CACNA1B-AS2, CACNA2D1, CACNB1, CACUL1, CACYBP, CAD, CADPS2, CAGE1, CALB1, CALCOCO1, CALCOCO2, CALCR, CALD1,
CALM1, CALM2, CALM3, CALR, CALR3, CALU, CAMK2B, CAMK2D, CAMK2G, CAMKK1, CAMKMT, CAMLG, CAMTA1, CAMTA2, CAND1, CANT1, CANX, CAP1, CAP1P2, CAPG, CAPN10, CAPN13, CAPN14, CAPN15, CAPN5,
CAPN7, CAPNS1, CAPRIN1, CAPRIN2, CAPS2, CAPSL, CAPSL-DT, CAPZA1, CAPZA2, CARD14, CARD8, CARD8-AS1, CARF, CARHSP1, CARHSP1-DT, CARM1, CARMIL1, CARNMT1, CARS2, CASC17, CASC3, CASK, CASP1, CASP2, CASP3,
CASP4, CASP8, CASP9, CAST, CASTOR1, CASTOR3P, CASZ1, CATIP, CATSPER2P1, CATSPERB, CATSPERD, CATSPERE, CATSPERG, CATSPERT, CAV1, CAV2, CAV2-DT, CBFA2T2, CBFA2T3, CBLB, CBLL1, CBLL1-AS1, CBLN3, CBR1, CBR4,
CBX1, CBX3, CBX3P2, CBX4, CBX5, CBX7, CBX8, CC2D1A, CC2D1B, CCAR1, CCAR2, CCDC102B, CCDC106, CCDC107, CCDC110, CCDC112, CCDC117, CCDC12, CCDC120, CCDC121, CCDC124, CCDC125, CCDC126, CCDC127, CCDC134,
CCDC138, CCDC142, CCDC146, CCDC148, CCDC149, CCDC15, CCDC150, CCDC159, CCDC163, CCDC167, CCDC171, CCDC174, CCDC175, CCDC18, CCDC180, CCDC183, CCDC186, CCDC191, CCDC192, CCDC198, CCDC22, CCDC25, CCDC30, CCDC32, CCDC34,
CCDC40, CCDC43, CCDC47, CCDC51, CCDC57, CCDC59, CCDC6, CCDC66, CCDC7, CCDC77, CCDC8, CCDC82, CCDC83, CCDC85C, CCDC86, CCDC87, CCDC88A, CCDC88B, CCDC88C, CCDC88C-DT, CCDC9, CCDC90B, CCDC91, CCDC92, CCDC97,
CCHCR1, CCL16, CCM2, CCN1, CCNA2, CCNB1, CCNB1IP1, CCNB2, CCNB3, CCNC, CCND1, CCND3, CCND3P1, CCNDBP1, CCNE2, CCNG2, CCNH, CCNI, CCNJ, CCNK, CCNL1, CCNL2, CCNT1, CCNT2, CCNYL1,
CCNYL2, CCP110, CCPG1, CCR5AS, CCRL2, CCS, CCSAP, CCSER1, CCT2, CCT3, CCT4, CCT5, CCT6A, CCT6B, CCT6P1, CCT6P2, CCT7, CCT8, CCT8P1, CCZ1B, CCZ1P1, CD151, CD160, CD164, CD276,
CD2AP, CD2BP2, CD300LG, CD38, CD44, CD46, CD55, CD63, CD63-AS1, CD99, CDADC1, CDC123, CDC16, CDC20, CDC20-DT, CDC23, CDC25A, CDC25B, CDC25C, CDC26, CDC27, CDC34, CDC37, CDC37L1, CDC37L1-DT,
CDC40, CDC42, CDC42BPA, CDC42BPB, CDC42BPG, CDC42EP4, CDC42SE1, CDC42SE2, CDC45, CDC50A, CDC5L, CDC6, CDC73, CDCA2, CDCA3, CDCA4, CDCA5, CDCA7L, CDCA8, CDH1, CDH11, CDH13-AS2, CDH18-AS1, CDH2, CDH26,
CDH6, CDHR3, CDIP1, CDIPT, CDIPTOSP, CDK1, CDK10, CDK11A, CDK11B, CDK12, CDK13, CDK15, CDK16, CDK19, CDK20, CDK2AP2, CDK4, CDK5, CDK5R1, CDK5RAP1, CDK5RAP2, CDK5RAP3, CDK7, CDKAL1, CDKL1,
CDKL3, CDKN1B, CDKN2AIP, CDKN2B, CDKN2C, CDKN2D, CDKN3, CDNF, CDON, CDPF1, CDR2, CDR2-DT, CDS1, CDS2, CDV3, CEACAM16-AS1, CEBPB, CEBPB-AS1, CEBPG, CEBPZ, CELA3B, CELF1, CELF3, CELP, CELSR3,
CEMIP2, CEMP1, CENATAC, CENPA, CENPB, CENPC, CENPCP1, CENPE, CENPF, CENPH, CENPI, CENPK, CENPL, CENPM, CENPO, CENPP, CENPQ, CENPS, CENPS-CORT, CENPT, CENPU, CENPV, CENPW, CENPX, CEP104,
CEP112, CEP120, CEP128, CEP131, CEP135, CEP15, CEP164, CEP170, CEP19, CEP192, CEP250, CEP290, CEP295, CEP350, CEP43, CEP44, CEP55, CEP57, CEP57L1, CEP63, CEP68, CEP70, CEP76, CEP78, CEP83,
CEP83-DT, CEP85L, CEP95, CEP97, CEPT1, CERKL, CERS4, CERS5, CERS6, CERS6-AS1, CERT1, CES2, CETN2, CETN3, CETN3-AS1, CFAP107, CFAP119, CFAP184, CFAP20, CFAP20DC, CFAP221, CFAP251, CFAP263, CFAP298, CFAP298-TCP10L,
CFAP410, CFAP418, CFAP45, CFAP46, CFAP47, CFAP52, CFAP54, CFAP57, CFAP61, CFAP65-AS1, CFAP68, CFAP69, CFAP70, CFAP90, CFAP96, CFAP97, CFAP99, CFDP1, CFL1, CFL1P1, CFL2, CFLAR, CFTR-AS2, CGGBP1, CGREF1,
CGRRF1, CHAC1, CHAF1A, CHAF1B, CHAMP1, CHCHD1, CHCHD10, CHCHD2, CHCHD2P5, CHCHD3, CHCHD4, CHCHD5, CHCHD6, CHCHD7, CHCT1, CHD1, CHD1L, CHD2, CHD3, CHD6, CHD7, CHD8, CHD9, CHDH, CHEK1,
CHEK2, CHERP, CHFR, CHIC1, CHIC2, CHID1, CHKA, CHL1, CHLSN, CHML, CHMP1A, CHMP1B, CHMP2A, CHMP2B, CHMP3, CHMP4B, CHMP4C, CHMP5, CHMP7, CHN1, CHN2, CHORDC1, CHP1, CHPF, CHPF2,
CHRAC1, CHRM2, CHRM3, CHRM3-AS2, CHRNA7, CHST12, CHSY1, CHSY3, CHTF18, CHTOP, CHUK, CHURC1, CHURC1-FNTB, CIAO1, CIAO2A, CIAO2B, CIAO3, CIAPIN1, CIBAR1, CIBAR1-DT, CIC, CIDEB, CIDECP1, CIMAP1C, CIMIP6,
CINP, CIP2A, CIPC, CIR1P2, CIRBP, CISD1, CISD2, CITED1, CITED2, CIZ1, CKAP2L, CKAP4, CKMT2, CKMT2-AS1, CKS1B, CKS2, CLASP1, CLASP2, CLASRP, CLBA1, CLCC1, CLCN3, CLCN4, CLCN6, CLCN7,
CLDN10, CLDN12, CLDN18, CLDN3, CLDN4, CLDN7, CLDN8, CLDND1, CLEC16A, CLEC1A, CLEC2A, CLEC4OP, CLEC5A, CLGN, CLHC1, CLIC1, CLIC2, CLINT1, CLIP1, CLIP2, CLIP4, CLK1, CLK2, CLK3, CLK4,
CLN3, CLN5, CLN6, CLN8, CLN8-AS1, CLNK, CLNS1A, CLOCK, CLP1, CLPB, CLPP, CLPTM1, CLPTM1L, CLPX, CLSTN1, CLSTN2, CLSTN3, CLTA, CLTB, CLTC, CLTCL1, CLU, CLUH, CLUL1, CLYBL,
CMBL, CMC1, CMIP, CMPK2, CMTM3, CMTM7, CMTR1, CMTR2, CNBD2, CNBP, CNDP2, CNEP1R1, CNGA4, CNIH1, CNIH4, CNKSR3, CNN2, CNNM2, CNNM3, CNNM4, CNOT1, CNOT10, CNOT11, CNOT12, CNOT2,
CNOT3, CNOT4, CNOT6, CNOT6L, CNOT7, CNOT8, CNOT9, CNP, CNPPD1, CNPY2, CNPY3, CNST, CNTD1, CNTN4, CNTN5, CNTNAP2, CNTRL, CNTROB, COA1, COA3, COA4, COA5, COA6, COA6-AS1, COA7,
COA8, COASY, COG1, COG2, COG3, COG5, COG6, COG8, COIL, COL11A1, COL12A1, COL18A1, COL1A2, COL4A5, COL4A6, COL6A1, COL6A4P1, COL9A1, COLCA1, COMMD1, COMMD10, COMMD2, COMMD3, COMMD3-BMI1, COMMD4,
COMMD6, COMMD8, COMMD9, COMT, COP1, COPA, COPB1, COPB2, COPB2-DT, COPE, COPG1, COPS2, COPS3, COPS4, COPS5, COPS6, COPS7A, COPS7B, COPS8, COPS8-DT, COPZ1, COQ10A, COQ10B, COQ2, COQ4,
COQ5, COQ6, COQ7, COQ7-DT, COQ8A, COQ8B, COQ9, CORIN, CORO1A, CORO1C, CORO2A, CORO7, CORO7-PAM16, COX10, COX10-DT, COX11, COX14, COX15, COX16, COX17, COX18, COX19, COX20, COX4I1, COX5A,
COX6A1, COX6A1P4, COX6A1P6, COX6C, COX7A2, COX7A2L, COX7B, COX7B2, COX7C, COX8A, COXFA4, COXFA4L2, COXFA4L3, CP, CPAP, CPB2-AS1, CPD, CPEB2, CPEB2-DT, CPEB3, CPEB4, CPLANE1, CPLX1, CPNE1, CPNE3,
CPNE4, CPSF1, CPSF2, CPSF3, CPSF6, CPSF7, CPT2, CR2, CRACD, CRACDL, CRACR2B, CRADD, CRAMP1, CRAT, CRB3, CRB3P1, CRBN, CRCP, CREB1, CREB3, CREB3L2, CREB3L4, CREB5, CREBBP, CREBL2,
CREBRF, CREBZF, CREG2, CRELD1, CRELD2, CREM, CRIPT, CRK, CRKL, CRLF2, CRLF3, CRLS1, CRNKL1, CROCCP2, CROT, CRPPA-AS1, CRTAM, CRTAP, CRTC2, CRY1, CRY2, CRYAB, CRYBB2P1, CRYBG3, CRYGA,
CRYZ, CS, CSAD, CSAG1, CSAG4, CSDE1, CSE1L, CSE1L-DT, CSGALNACT1, CSGALNACT1-AS1, CSGALNACT2, CSGALNACT2-DT, CSMD1, CSNK1A1, CSNK1D, CSNK1E, CSNK1G1, CSNK1G2, CSNK2A1, CSNK2B, CSPP1, CSRNP1, CSRNP2, CSRNP3, CSRP1,
CSRP1-AS1, CST9, CSTB, CSTF1, CSTF2, CSTF2T, CSTF3, CSTF3-DT, CSTPP1, CTAGE16P, CTB-30L5.1, CTBP1, CTBP1-DT, CTBP2, CTBS, CTCF, CTDNEP1, CTDP1, CTDP1-DT, CTDSP1, CTDSP2, CTDSPL2, CTH, CTHRC1, CTIF,
CTNNA1, CTNNA1-AS1, CTNNA2, CTNNA3, CTNNAL1, CTNNB1, CTNNBL1, CTNND1, CTNS, CTPS1, CTR9, CTSA, CTSB, CTSC, CTSD, CTSF, CTSV, CTTNBP2, CTU1, CTU2, CTXND2, CU104787.1, CUEDC2, CUL2, CUL3,
CUL4A, CUL4B, CUL5, CUL7, CUTA, CUTC, CUX1, CWC15, CWC22, CWC25, CWC27, CWF19L2, CXCL2, CXCL8, CXorf38, CXXC1, CXXC4, CXXC4-AS1, CXXC5, CYB561, CYB561A3, CYB561D1, CYB561D2, CYB5A, CYB5B,
CYB5D1, CYB5D2, CYC1, CYCS, CYCTP, CYP11A1, CYP19A1, CYP20A1, CYP2R1, CYP39A1, CYP3A43, CYP46A1, CYP4B1, CYP4F36P, CYP4Z2P, CYP51A1, CYREN, CYRIB, CYSRT1, CYSTM1, CYTH1, CZIB, CZIB-DT, DAAM1, DAB1,
DAB2, DAD1, DAG1, DAGLB, DALRD3, DANCR, DAP, DAP3, DAPK1, DAPK2, DAPK3, DARS1, DARS1-AS1, DARS2, DAZAP1, DAZAP2, DBF4, DBF4B, DBI, DBIL5P, DBIL5P2, DBNL, DBP, DBR1, DBT,
DCAF1, DCAF11, DCAF12, DCAF13, DCAF16, DCAF17, DCAF4, DCAF5, DCAF6, DCAF7, DCAF8, DCAF8-DT, DCAKD, DCBLD2, DCDC1, DCHS2, DCK, DCLRE1A, DCLRE1B, DCLRE1C, DCP1A, DCP1B, DCP2, DCPH1, DCTN1,
DCTN2, DCTN3, DCTN4, DCTN5, DCTN6-DT, DCTPP1, DCUN1D1, DCUN1D2, DCUN1D3, DCUN1D4, DCUN1D5, DCXR, DCXR-DT, DDA1, DDB1, DDB2, DDHD2, DDI2, DDIT3, DDIT4, DDOST, DDR1, DDX1, DDX10, DDX11L17,
DDX11L2, DDX17, DDX18, DDX18P3, DDX19A, DDX19A-DT, DDX19B, DDX21, DDX23, DDX24, DDX25, DDX27, DDX39A, DDX39B, DDX39B-AS1, DDX3X, DDX3Y, DDX4, DDX41, DDX42, DDX43, DDX43P3, DDX46, DDX47, DDX49

Factor: XBP1 (X-box binding protein 1)
